# normal cellular glutathione level

Organism: Schizosaccharomyces pombe
Source: PomBase single-locus phenotype annotations

A cell phenotype observed in the vegetative growth phase of the life cycle in which the amount of glutathione (GSH) measured in a cell is normal (i.e. indistinguishable from wild type).

Genes whose perturbation gives this phenotype (6):
- atm1 (ABC family Fe transporter Atm1): atm1delta (deletion, Substance quantification) PMID:16306692
- gst2 (glutathione S-transferase Gst2): gst2delta (deletion, Substance quantification) PMID:12063243
- gst1 (glutathione S-transferase Gst1): gst1delta (deletion, Substance quantification) PMID:12063243
- gsa1 (glutathione synthetase large and small subunit Gsa1): gsa1delta204-218 (partial_amino_acid_deletion, Not assayed or wild type, Substance quantification) PMID:12734194
- pap1 (DNA-binding transcription factor, oxidative stress-responsive Pap1/Caf3): pap1delta (deletion, Substance quantification) PMID:12787490
- gst3 (glutathione S-transferase Gst3): gst3delta (deletion, Substance quantification) PMID:12063243

Identifier: FYPO:0004001
Synonyms: normal cellular glutathione level during vegetative growth; normal cellular GSH level; normal cellular L-gamma-glutamyl-L-cysteinylglycine level; normal cellular reduced glutathione level
Parent terms: is a normal level of substance in cell during vegetative growth
